microRNA set: polyprenyltransferase activity (GO:0002094)
Species: Homo sapiens
Database: miEAA, GO Annotations indirect mature

microRNAs (26):
hsa-miR-3122, hsa-miR-3689a-3p, hsa-miR-1273h-5p, hsa-miR-3913-5p, hsa-miR-149-3p, hsa-miR-30c-2-3p, hsa-miR-450a-1-3p, hsa-miR-4728-5p, hsa-miR-6785-5p, hsa-miR-3689b-3p, hsa-miR-6513-5p, hsa-miR-30b-3p, hsa-miR-6780a-5p, hsa-miR-6799-5p, hsa-miR-6804-5p, hsa-miR-6779-5p, hsa-miR-4316, hsa-miR-7106-5p, hsa-miR-6788-5p, hsa-miR-30c-1-3p, hsa-miR-3689c, hsa-miR-887-5p, hsa-miR-6883-5p, hsa-miR-5008-5p, hsa-miR-6089,
hsa-miR-4710
